Organism: Homo sapiens
Source: miEAA, miRTarBase mature

microRNAs (4):
hsa-miR-16-5p, hsa-miR-421, hsa-miR-744-5p, hsa-miR-92a-3p

microRNA set: EIF3K
